Organism: Mus musculus
Source: Gene Ontology annotations
Aspect: biological process
Evidence codes: IBA biological aspect of ancestor; IDA direct assay; IEA electronic annotation; IGI genetic interaction; IMP mutant phenotype; ISO sequence orthology; NAS non-traceable author statement

Genes annotated directly (105):
- Abl1 (Abl proto-oncogene 1, non-receptor tyrosine kinase): acts upstream of or within, IGI with Abl2 PMID:9883720 | involved in, IEA
- Abl2 (ABL proto-oncogene 2, non-receptor tyrosine kinase): acts upstream of or within, IGI with Abl1 PMID:9883720 | involved in, IEA
- Adm (adrenomedullin): acts upstream of or within, IMP PMID:16981008
- Alx1 (ALX homeobox 1): acts upstream of or within, IMP PMID:8673125
- Apaf1 (apoptotic peptidase activating factor 1): acts upstream of or within, IMP PMID:11504943; IMP PMID:9216040
- Arhgap35 (Rho GTPase activating protein 35): acts upstream of or within, IMP PMID:11044403
- Arid1a (AT-rich interaction domain 1A): acts upstream of or within, IMP PMID:23129809
- Bbs4 (Bardet-Biedl syndrome 4): acts upstream of or within, IMP PMID:16170314
- Bcl10 (B cell leukemia/lymphoma 10): involved in, IMP PMID:11163238
- Bmp4 (bone morphogenetic protein 4): acts upstream of or within, IDA PMID:19850029
- Brd2 (bromodomain containing 2): acts upstream of or within, IMP PMID:19362612
- Cc2d2a (coiled-coil and C2 domain containing 2A): acts upstream of or within, IMP (occurs in embryo) PMID:24947469
- Cdk20 (cyclin dependent kinase 20): acts upstream of or within, IMP (occurs in embryo) PMID:28817564
- Cecr2 (CECR2, histone acetyl-lysine reader): acts upstream of or within, IMP PMID:15640247; IMP PMID:20589882; IGI with Vangl2 PMID:21246654 | involved in, NAS PMID:34197713
- Celsr1 (cadherin, EGF LAG seven-pass G-type receptor 1): acts upstream of or within, IGI with Rock2 PMID:17229766; IGI with Vangl2 PMID:17229766 | involved in, IMP PMID:12842012
- Cited2 (Cbp/p300-interacting transactivator, with Glu/Asp-rich carboxy-terminal domain, 2): acts upstream of or within, IMP PMID:12149478
- Cobl (cordon-bleu WH2 repeat): acts upstream of or within, IGI with Vangl2 PMID:14512015
- Deaf1 (DEAF1, transcription factor): involved in, IMP PMID:14966286
- Dlc1 (deleted in liver cancer 1): acts upstream of or within, IMP PMID:15710412
- Dvl2 (dishevelled segment polarity protein 2): acts upstream of or within, IMP PMID:12421720
- Enah (ENAH actin regulator): acts upstream of or within, IGI with Pfn1 PMID:10069337; IGI with Vasp PMID:15371503 | involved in, IEA
- Fuz (fuzzy planar cell polarity protein): acts upstream of or within, IMP (occurs in embryo) PMID:19877275 | involved in, IMP PMID:19767740; IMP PMID:21840926; ISO
- Fzd3 (frizzled class receptor 3): acts upstream of or within, IGI with Fzd6 PMID:16495441 | involved in, IEA
- Fzd6 (frizzled class receptor 6): acts upstream of or within, IGI with Fzd3 PMID:16495441 | involved in, IEA
- Glmn (glomulin, FKBP associated protein): acts upstream of or within, IMP PMID:22405651
- Grhl2 (grainyhead like transcription factor 2): acts upstream of or within, IMP PMID:21262862 | involved in, IMP PMID:20654612; IMP PMID:20978075
- Grhl3 (grainyhead like transcription factor 3): involved in, IMP PMID:16949565; IMP PMID:20654612
- Hectd1 (HECT domain E3 ubiquitin protein ligase 1): acts upstream of or within, IMP PMID:15755804; IMP (occurs in head) PMID:9636176 | involved in, IMP PMID:17442300
- Ift122 (intraflagellar transport 122): involved in, IMP PMID:19000668
- Ift172 (intraflagellar transport 172): acts upstream of or within, IMP (occurs in future spinal cord) PMID:18930042
- Ift38 (intraflagellar transport 38): acts upstream of or within, IMP PMID:23742838
- Ift57 (intraflagellar transport 57): acts upstream of or within, IMP PMID:17027958
- Kat2a (K(lysine) acetyltransferase 2A): acts upstream of or within, IMP PMID:17325035
- Kdm2a (lysine (K)-specific demethylase 2A): acts upstream of or within, IMP PMID:25463925 | involved in, IEA
- Kdm2b (lysine (K)-specific demethylase 2B): involved in, IEA
- Kdm6a (lysine (K)-specific demethylase 6A): acts upstream of or within, IMP PMID:22949634
- Kif20b (kinesin family member 20B): acts upstream of or within, IMP PMID:15755804
- Lhx2 (LIM homeobox protein 2): acts upstream of or within, IMP PMID:11719201
- Lias (lipoic acid synthetase): acts upstream of or within, IMP PMID:15755804
- Lmo4 (LIM domain only 4): acts upstream of or within, IMP PMID:14966285; IMP PMID:15691703 | involved in, IMP PMID:16949565
- Lrp2 (low density lipoprotein receptor-related protein 2): involved in, IMP PMID:24639464
- Lrp6 (low density lipoprotein receptor-related protein 6): acts upstream of or within, IMP PMID:10545599; IMP PMID:15469977; IMP PMID:19653321; IGI with Wnt5a PMID:19795512
- Med12 (mediator complex subunit 12): acts upstream of or within, IMP PMID:20630950
- Mks1 (MKS transition zone complex subunit 1): acts upstream of or within, IMP (occurs in central nervous system) PMID:19776033; IMP (occurs in central nervous system) PMID:23454480
- Mthfd1 (methylenetetrahydrofolate dehydrogenase (NADP+ dependent), methenyltetrahydrofolate cyclohydrolase, formyltetrahydrofolate synthase): involved in, IMP PMID:23704330; IEA
- Mthfd1l (methylenetetrahydrofolate dehydrogenase (NADP+ dependent) 1-like): involved in, IMP PMID:23267094; IEA
- Mthfr (methylenetetrahydrofolate reductase): acts upstream of, ISO
- Nckap1 (NCK-associated protein 1): acts upstream of or within, IMP PMID:16831833
- Nog (noggin): acts upstream of or within, IMP PMID:16712836
- Opa1 (OPA1, mitochondrial dynamin like GTPase): acts upstream of or within, IMP PMID:15755804
- Pax2 (paired box 2): involved in, IMP PMID:8951055
- Pax3 (paired box 3): acts upstream of or within, IMP PMID:15384171
- Pfn1 (profilin 1): acts upstream of or within, IGI with Enah PMID:10069337
- Phactr4 (phosphatase and actin regulator 4): involved in, IMP PMID:17609112
- Plxnb2 (plexin B2): involved in, IMP PMID:17554007
- Prickle1 (prickle planar cell polarity protein 1): involved in, IMP PMID:25190059; IBA; IEA; ISO
- Prkaca (protein kinase, cAMP dependent, catalytic, alpha): acts upstream of or within, IGI with Prkar2b (occurs in neural tube) PMID:22007132 | involved in, IEA
- Prkacb (protein kinase, cAMP dependent, catalytic, beta): acts upstream of or within, IGI with Prkaca (occurs in neural tube) PMID:22007132 | involved in, IEA
- Ptch1 (patched 1): acts upstream of or within, IMP PMID:9262482
- Ptk7 (PTK7 protein tyrosine kinase 7): acts upstream of or within, IGI with Vangl2 PMID:15229603; IMP PMID:15229603; IMP PMID:20704721
- Rab23 (RAB23, member RAS oncogene family): acts upstream of or within, IMP (occurs in head) PMID:9636176 | involved in, IMP PMID:7720556
- Rala (Ras like proto-oncogene A): involved in, IMP PMID:23063435
- Rara (retinoic acid receptor, alpha): acts upstream of or within, IGI with Rarg (occurs in neural tube) PMID:7607067
- Rarg (retinoic acid receptor, gamma): acts upstream of or within, IGI with Rara (occurs in neural tube) PMID:7607067
- Rgma (repulsive guidance molecule family member A): acts upstream of or within, IMP PMID:14749425
- Rock2 (Rho-associated coiled-coil containing protein kinase 2): acts upstream of or within, IGI with Celsr1 PMID:17229766; IGI with Vangl2 PMID:17229766
- Rps7 (ribosomal protein S7): acts upstream of or within, IMP PMID:15384171
- Sall1 (spalt like transcription factor 1): acts upstream of or within, IGI with Sall4 PMID:16790473
- Sall4 (spalt like transcription factor 4): acts upstream of or within, IGI with Sall1 PMID:16790473; IMP PMID:16790473
- Scrib (scribbled planar cell polarity): acts upstream of or within, IMP PMID:20643356; IGI with Vangl2 (occurs in neural tube) PMID:21515572; IMP (occurs in neural tube) PMID:21515572 | involved in, IEA; ISO
- Sdc4 (syndecan 4): acts upstream of or within, IGI with Vangl2 PMID:23760952
- Sec24b (SEC24 homolog B, COPII coat complex component): acts upstream of or within, IGI with Vangl2 PMID:19966784; IMP PMID:20215345
- Sema4c (sema domain, immunoglobulin domain (Ig), transmembrane domain (TM) and short cytoplasmic domain, (semaphorin) 4C): involved in, IMP PMID:21122816
- Setd2 (SET domain containing 2): acts upstream of or within, IMP PMID:20133625
- Sfrp1 (secreted frizzled-related protein 1): acts upstream of or within, IGI with Sfrp2 PMID:19850029
- Sfrp2 (secreted frizzled-related protein 2): acts upstream of or within, IGI with Sfrp1 PMID:19850029
- Shroom3 (shroom family member 3): acts upstream of or within, IMP PMID:16249236
- Ski (ski proto-oncogene): acts upstream of or within, IMP PMID:9284043
- Smarca1 (SNF2 related chromatin remodeling ATPase 1): involved in, NAS PMID:34197713
- Smarca5 (SNF2 related chromatin remodeling ATPase 5): involved in, NAS PMID:34197713
- Spint1 (serine protease inhibitor, Kunitz type 1): acts upstream of or within, IGI with Spint2 PMID:19592578; IGI with St14 PMID:19592578
- Spint2 (serine protease inhibitor, Kunitz type 2): acts upstream of or within, IGI with Spint1 PMID:19592578; IGI with St14 PMID:19592578; IMP PMID:19592578
- St14 (suppression of tumorigenicity 14 (colon carcinoma)): acts upstream of or within, IGI with Spint2 PMID:19592578; IGI with Spint1 PMID:19592578
- Stil (Scl/Tal1 interrupting locus): acts upstream of or within, IMP PMID:10385121
- Sufu (SUFU negative regulator of hedgehog signaling): acts upstream of or within, IMP PMID:16155214
- T (brachyury, T-box transcription factor T): acts upstream of or within, IMP PMID:16835439
- Tead2 (TEA domain family member 2): acts upstream of or within, IMP PMID:17868131
- Tfap2a (transcription factor AP-2, alpha): acts upstream of or within, IMP PMID:8622766; IMP PMID:9811866
- Tgfb1 (transforming growth factor, beta 1): involved in, IMP PMID:7600998
- Tgfb2 (transforming growth factor, beta 2): involved in, IMP PMID:9217007
- Tgif1 (TGFB-induced factor homeobox 1): acts upstream of or within, IMP PMID:17082251
- Tmed2 (transmembrane p24 trafficking protein 2): acts upstream of or within, IMP PMID:20178780
- Traf6 (TNF receptor-associated factor 6): involved in, IMP PMID:11007897
- Trim71 (tripartite motif-containing 71): acts upstream of or within, IMP PMID:19098426
- Tsc1 (TSC complex subunit 1): acts upstream of or within, IMP PMID:11438694
- Tsc2 (TSC complex subunit 2): acts upstream of or within, IMP PMID:10096549
- Tulp3 (TUB like protein 3): acts upstream of or within, IMP PMID:19223390
- Twist1 (twist basic helix-loop-helix transcription factor 1): acts upstream of or within, IMP PMID:7729687
- Vangl2 (VANGL planar cell polarity 2): acts upstream of or within, IMP PMID:11709546; IMP PMID:12499390; IGI with Cobl PMID:14512015; IGI with Ptk7 PMID:15229603; 6 more
- Vasp (vasodilator-stimulated phosphoprotein): acts upstream of or within, IGI with Enah PMID:15371503 | involved in, IBA; IEA
- Wdr83 (WD repeat domain containing 83): acts upstream of or within, IMP PMID:37509073
- Wnt5a (WNT family member 5A): acts upstream of or within, IGI with Vangl2 PMID:17433286; IGI with Lrp6 PMID:19795512
- Zeb2 (zinc finger E-box binding homeobox 2): acts upstream of or within, IMP PMID:16598713
- Zic2 (zinc finger protein of the cerebellum 2): acts upstream of or within, IMP PMID:15384171
- Zic5 (zinc finger protein of the cerebellum 5): acts upstream of or within, IMP PMID:15136147

Complexes and other annotated entities (2):
- CERF chromatin remodelling complex, Smarca1 variant: involved in, NAS PMID:34197713
- CERF chromatin remodelling complex, Smarca5 variant: involved in, NAS PMID:34197713

Further genes annotated to more specific terms (5):
- Casp3 (caspase 3)
- Cthrc1 (collagen triple helix repeat containing 1)
- Folr1 (folate receptor alpha)
- Gatad2a (GATA zinc finger domain containing 2A)
- Specc1l (sperm antigen with calponin homology and coiled-coil domains 1-like)

GO term: neural tube closure
The last step in the formation of the neural tube, where the paired neural folds are brought together and fuse at the dorsal midline.
Identifier: GO:0001843
Parent terms: is a tube closure; part of primary neural tube formation
Child terms with annotated genes: initiation of neural tube closure (1); neuropore closure (2); anterior neural tube closure (4); establishment of planar polarity involved in neural tube closure (2)
